epidermolytic palmoplantar keratoderma 1
Rattus norvegicus, Rat Genome Database disease ontology annotations

An epidermolytic palmoplantar keratoderma that has material basis in heterozygous mutation in the KRT9 gene on chromosome 17q12.2.

Identifier: DOID:0070552
Synonyms: epidermolytic palmoplantar keratoderma, Vorner type; Epidermolytic Palmoplantar Keratoderma, with Knuckle Pads; EPPK1; KRT9-RELATED DISORDER; palmoplantar keratoderma, Vorner type
Parent terms: is a autosomal dominant disease; is a epidermolytic palmoplantar keratoderma
Evidence codes: ISO sequence orthology

Genes annotated directly (2):
- Krt1 (keratin 1): ISO from ClinVar PMID:25741868
- Krt9 (keratin 9): ISO from OMIM; ISO from ClinVar PMID:19548225
